Organism: Homo sapiens
Source: Harmonizome
Disease-gene interactions from manually curated literature

CA9, HIF1A (Anaplasia)
KITLG (Nasal Polyps; Polypoidal masses arising mainly from the mucous membranes of the nose and paranasal sinuses. They are freely movable and nontender overgrowths of the mucosa that frequently accompany allergic rhinitis. (Human Phenotype Ontology, HP_0100582))
GSM1 (Geniospasm; Involuntary and irregular twitches of the chin. (Human Phenotype Ontology, HP_0012462))
UGT1A, UGT1A1 (Gilbert Disease)
ANO6 (Scott Syndrome; Scott syndrome is an extremely rare congenital hemorrhagic disorder characterized by hemorrhagic episodes due to impaired platelet coagulant activity. (Orphanet Rare Disease Ontology, Orphanet_806))
NDE1 (Microhydranencephaly)
WT1 (Frasier Syndrome; OMIM mapping confirmed by DO. [SN]. (Human Disease Ontology, DOID_0050438))
PRL, DRD2, KCNH2, CYP2D6, GAD1 (Meige Syndrome; A cranio-facial dystonia that is accompanied by blepharospasm. (Human Disease Ontology, DOID_3982))
HGD (Alkaptonuria; An amino acid metabolic disorder that involves phenylalanine and tyrosine metabolism with the accumulation of homogentisic acid, a toxic tyrosine byproduct. (Human Disease Ontology, DOID_9270))
NF1 (WATSON SYNDROME)
IFNA2 (Meningism)
BCAS4 (Proctitis; Proctitis is an inflammation of the rectum. (Experimental Factor Ontology, EFO_0005628))
NPY1R (Toothache)
PSCA (Linitis Plastica)
ESR2 (Lithiasis)
ADRA1D, ADRA1A, ADRA1B (Prostatism)
PPP2R1A, PPP2CA (Shellfish Poisoning)
CNGB3 (Achromatopsia 3)
LOXL1, CACNA1A (Exfoliation Syndrome; OMIM mapping confirmed by DO. [SN]. (Human Disease Ontology, DOID_13641))
NOTCH2, JAG1 (Alagille Syndrome; A liver disease that is characterized by an accumulation of bile in the liver resulting from a reducted number of liver small bile ducts. (Human Disease Ontology, DOID_9245))
ASPG (Choledocholithiasis)
WT1 (Denys-Drash Syndrome; An autosomal dominant disease that is characterized by the association of diffuse mesangial sclerosis (DMS), male pseudohermaphroditism with a 46,XY karyotype, and nephroblastoma that derives_from an abnormality in the WT1 gene (Wilms' tumor suppressor gene). (Human Disease Ontology, DOID_3764))
CNGA3 (Achromatopsia 2)
CRLF1 (Crisponi syndrome; An autosomal dominant disease characterized by problems with regulating body temperature and other abnormalities affecting many parts of the body; caused_by mutations in the CRLF1 gene. (Human Disease Ontology, DOID_0060294))
IL6, GADD45A, CASP3, CHEK2, BCL2 (Hemoptysis; Coughing up (expectoration) of blood or blood-streaked sputum from the larynx, trachea, bronchi, or lungs. (Human Phenotype Ontology, HP_0002105))
CYP27A1 (Xanthomatosis, Cerebrotendinous)
CHM (Choroideremia; OMIM mapping confirmed by DO. [SN]. (Human Disease Ontology, DOID_9821))
KRT14 (Naegeli syndrome)
FLNA, FGS3, CASK, MED12 (Opitz-Kaveggia syndrome; An X-linked disease characterized by retardation, hyperactivity, hypotonia, broad thumbs, big first toes and a characteristic facial appearance including macrocephaly and has an X-linked recessive inheritance pattern. (Human Disease Ontology, DOID_14711))
SLC36A2, SLC6A20, SLC6A19 (HYPERGLYCINURIA; An increased concentration of glycine in the urine. (Human Phenotype Ontology, HP_0003108))

Collection: CTD Gene-Disease Associations
